Organism: Homo sapiens
Source: Rat Genome Database disease ontology annotations
Evidence codes: IAGP association of genotype and phenotype

Genes annotated directly (1):
- KLK11 (kallikrein related peptidase 11): IAGP from ClinVar; IAGP from OMIM

Disease: Ichthyosis with Erythrokeratoderma
An autosomal dominant disorder of cornification characterized by abnormal desquamation in addition to erythematous hyperkeratotic plaques or patches. Caused by heterozygous mutation in the KLK11 gene on chromosome 19q13.
Identifier: DOID:9002915
Synonyms: ICHTHYOSIS AND ERYTHROKERATODERMA; IEKD
Parent terms: is a ichthyosis
